# mitochondrial intermembrane space chaperone complex

Organism: Mus musculus
Source: Gene Ontology annotations
Aspect: cellular component
Evidence codes: IBA biological aspect of ancestor; IDA direct assay; IEA electronic annotation; ISO sequence orthology

mitochondrial protein-containing complex localised in the mitochondrial inner membrane space that chaperones proteins to the TIM22 complex for insertion into the mitochondrial inner membrane.

Genes annotated directly (5):
- Timm8a1 (translocase of inner mitochondrial membrane 8A1): part of, IEA; ISO
- Timm9 (translocase of inner mitochondrial membrane 9): part of, IDA PMID:14726512; IBA; IEA; ISO
- Timm10b (translocase of inner mitochondrial membrane 10B): part of, IBA; IEA; ISO
- Timm10 (translocase of inner mitochondrial membrane 10): part of, IDA PMID:14726512; IEA; ISO
- Timm13 (translocase of inner mitochondrial membrane 13): part of, IBA; IEA; ISO

Identifier: GO:0042719
Synonyms: small TIM complex
Parent terms: is a mitochondrial protein-containing complex; part of mitochondrial intermembrane space
